normal growth on trifluoperazine
Schizosaccharomyces pombe, PomBase single-locus phenotype annotations

A phenotype in which vegetative cell population growth is normal (i.e. indistinguishable from wild type) in a medium containing trifluoperazine.

Identifier: FYPO:0001918
Synonyms: normal cell population growth in presence of trifluoperazine; normal cell population growth on trifluoperazine; normal vegetative cell population growth on trifluoperazine
Parent terms: is a normal vegetative cell population growth

Genes whose perturbation gives this phenotype (1):
- crm1 (karyopherin/importin beta family nuclear export signal receptor Crm1): crm1-809 (amino_acid_mutation, Not assayed or wild type, cell growth assay) PMID:2647765
